RIPK4
Homo sapiens, miEAA, miRTarBase mature

microRNAs (10):
- hsa-miR-26b-5p
- hsa-miR-5582-5p
- hsa-miR-548an
- hsa-miR-4709-5p
- hsa-miR-6768-3p
- hsa-miR-545-5p
- hsa-miR-1827
- hsa-miR-124-3p
- hsa-miR-5003-5p
- hsa-miR-4484
